Organism: Xenopus tropicalis
Source: Gene Ontology annotations
Aspect: biological process
Evidence codes: IBA biological aspect of ancestor; IEA electronic annotation

Genes annotated directly (4):
- esyt2 (extended synaptotagmin-like protein 2): acts upstream of or within, IEA
- esyt1 (extended synaptotagmin-like protein 1): acts upstream of or within, IEA
- vapb (VAMP (vesicle-associated membrane protein)-associated protein B and C): involved in, IBA
- esyt3 (extended synaptotagmin protein 3): acts upstream of or within, IEA

GO term: obsolete endoplasmic reticulum-plasma membrane tethering
OBSOLETE. The attachment of an endoplasmic reticulum membrane to the plasma membrane via molecular tethers.
Identifier: GO:0061817
